PD179477
Homo sapiens, Probes & Drugs

Targets (4):
- OPRL1 (opioid related nociceptin receptor 1): cellular pActivity 6.23
- OPRK1 (opioid receptor kappa 1): cellular pActivity 4.99
- OPRD1 (opioid receptor delta 1): cellular pActivity 4.72
- OPRM1 (opioid receptor mu 1): cellular pActivity 4.96
